microRNA set: lung epithelial cell differentiation (GO:0060487)
Species: Rattus norvegicus
Database: miEAA, GO Annotations indirect mature

microRNAs (2):
rno-miR-101a-3p, rno-miR-200a-3p
